# negative regulation of post-translational protein modification

Organism: Canis lupus familiaris
Source: Gene Ontology annotations
Aspect: biological process
Evidence codes: IEA electronic annotation

Any process that stops, prevents or reduces the frequency, rate or extent of post-translational protein modification.

Genes annotated directly (3):
- FLCN (folliculin): involved in, IEA
- CRTAP (cartilage associated protein): involved in, IEA
- P3H1 (prolyl 3-hydroxylase 1): involved in, IEA

Further genes annotated to more specific terms (43):
- A0A8I3RYX2
- ADGRB1 (adhesion G protein-coupled receptor B1)
- BAG2 (BAG cochaperone 2)
- BAG5 (BAG cochaperone 5)
- CAMLG (calcium modulating ligand)
- CAV1 (caveolin 1)
- CDK1 (cyclin dependent kinase 1)
- CEP78 (centrosomal protein 78)
- CRY1 (cryptochrome circadian regulator 1)
- CTNNB1 (catenin beta 1)
- DCUN1D3 (defective in cullin neddylation 1 domain containing 3)
- DNAJA1 (DnaJ heat shock protein family (Hsp40) member A1)
- FSCB (fibrous sheath CABYR binding protein)
- GNL3L (G protein nucleolar 3 like)
- GPS2 (G protein pathway suppressor 2)
- GTPBP4 (GTP binding protein 4)
- HDAC8 (histone deacetylase 8)
- ISG15 (ISG15 ubiquitin like modifier)
- KLHL40 (kelch like family member 40)
- MARCHF7 (membrane associated ring-CH-type finger 7)
- MINAR1 (membrane integral NOTCH2 associated receptor 1)
- N4BP1 (NEDD4 binding protein 1)
- NXN (nucleoredoxin)
- OGT (O-linked N-acetylglucosamine (GlcNAc) transferase)
- PLAA (phospholipase A2 activating protein)
- PRKCE (protein kinase C epsilon)
- PRKCG (protein kinase C gamma)
- RELA (RELA proto-oncogene, NF-kB subunit)
- RPS3 (ribosomal protein S3)
- SENP2 (SUMO specific peptidase 2)
- SH3RF2 (SH3 domain containing ring finger 2)
- SPOPL (speckle type BTB/POZ protein like)
- STK33 (serine/threonine kinase 33)
- SVBP (small vasohibin binding protein)
- TRIM21 (tripartite motif containing 21)
- TRIM44 (tripartite motif containing 44)
- TSPO (translocator protein)
- TTC36 (tetratricopeptide repeat domain 36)
- U2AF2 (U2 small nuclear RNA auxiliary factor 2)
- UBXN1 (UBX domain protein 1)
- USP4 (ubiquitin specific peptidase 4)
- VPS28 (VPS28 subunit of ESCRT-I)
- WNK1 (WNK lysine deficient protein kinase 1)

Identifier: GO:1901874
Synonyms: down regulation of post-translational amino acid modification; down regulation of post-translational modification; down regulation of post-translational protein modification; down regulation of posttranslational amino acid modification; down regulation of posttranslational modification; down regulation of posttranslational protein modification
Parent terms: is a negative regulation of protein modification process; is a regulation of post-translational protein modification
Regulates: negatively regulates post-translational protein modification
Child terms with annotated genes: negative regulation of protein modification by small protein conjugation or removal (43)
